Organism: Drosophila melanogaster
Source: FlyBase phenotype annotations (phenotypic class, or the anatomical structure affected)

Genes whose perturbation gives this phenotype (1):
- gl (glass): gl<60j> PMID:25866391

Phenotype: DN1p neuron
Adult DN1 neuron with its soma in the dorsal posterior cell body rind (Reinhard et al., 2022). There are approximately 16 of these cells per hemisphere and they are heterogeneous (Reinhard et al., 2022; Reinhard et al., 2024). All of these cells innervate the posterior superior medial protocerebrum and superior lateral protocerebrum as well as the posterior ventromedial lateral horn and the dorsal posterior lateral protocerebrum (Reinhard et al., 2022). They are glutamatergic (Reinhard et al., 2024).
Identifier: FBbt:00007430
Synonyms: DN1p; posterior DN1 neuron
Parent terms: is a DN1 neuron; is a adult glutamatergic neuron
